Organism: Homo sapiens
Source: Enrichr library Rummagene transcription factors
Set type: gene sets mined from supplementary tables of open-access papers
Resource: https://rummagene.com/

Genes (70):
- SFRP4 (secreted frizzled related protein 4)
- ABI3BP (ABI family member 3 binding protein)
- COL6A2 (collagen type VI alpha 2 chain)
- CTSD (cathepsin D)
- CPXM2 (carboxypeptidase X, M14 family member 2)
- SLC39A14 (solute carrier family 39 member 14)
- GADD45A (growth arrest and DNA damage inducible alpha)
- ABCA8 (ATP binding cassette subfamily A member 8)
- MFAP5 (microfibril associated protein 5)
- ACTA2 (actin alpha 2, smooth muscle)
- CHRDL1 (chordin like 1)
- CRYAB (crystallin alpha B)
- PMP22 (peripheral myelin protein 22)
- CD74 (CD74 molecule)
- PPP1CB (protein phosphatase 1 catalytic subunit beta)
- HSPH1 (heat shock protein family H (Hsp110) member 1)
- CYP21A1P (cytochrome P450 family 21 subfamily A member 1, pseudogene)
- PLK2 (polo like kinase 2)
- CCDC80 (coiled-coil domain containing 80)
- RTN4 (reticulon 4)
- MKKS (MKKS centrosomal shuttling protein)
- RGCC (regulator of cell cycle)
- ACSL4 (acyl-CoA synthetase long chain family member 4)
- PECAM1 (platelet and endothelial cell adhesion molecule 1)
- FBN1 (fibrillin 1)
- LAMC1 (laminin subunit gamma 1)
- ADAM9 (ADAM metallopeptidase domain 9)
- PRPSAP1 (phosphoribosyl pyrophosphate synthetase associated protein 1)
- COL14A1 (collagen type XIV alpha 1 chain)
- OGN (osteoglycin)
- MFAP4 (microfibril associated protein 4)
- TAX1BP3 (Tax1 binding protein 3)
- PER1 (period circadian regulator 1)
- RBPJ (recombination signal binding protein for immunoglobulin kappa J region)
- OAT (ornithine aminotransferase)
- CRISPLD2 (cysteine rich secretory protein LCCL domain containing 2)
- IGFBP5 (insulin like growth factor binding protein 5)
- PRRX1 (paired related homeobox 1)
- MYL12A (myosin light chain 12A)
- S100A4 (S100 calcium binding protein A4)
- SERPINF1 (serpin family F member 1)
- DST (dystonin)
- FGFR1 (fibroblast growth factor receptor 1)
- ECRG4 (ECRG4 augurin precursor)
- FAXDC2 (fatty acid hydroxylase domain containing 2)
- OSMR (oncostatin M receptor)
- EGFL7 (EGF like domain multiple 7)
- CKS2 (CDC28 protein kinase regulatory subunit 2)
- SOD2 (superoxide dismutase 2)
- LGMN (legumain)
- RERE (arginine-glutamic acid dipeptide repeats)
- CYP21A2 (cytochrome P450 family 21 subfamily A member 2)
- PER3 (period circadian regulator 3)
- ZBTB16 (zinc finger and BTB domain containing 16)
- LAMB2 (laminin subunit beta 2)
- CXCL12 (C-X-C motif chemokine ligand 12)
- LTBP1 (latent transforming growth factor beta binding protein 1)
- VMA22 (vacuolar ATPase assembly factor VMA22)
- KIDINS220 (kinase D interacting substrate 220)
- MYOC (myocilin)
- COL1A1 (collagen type I alpha 1 chain)
- DPT (dermatopontin)
- GLUL (glutamate-ammonia ligase)
- MYL12B (myosin light chain 12B)
- RETREG2 (reticulophagy regulator family member 2)
- PAM (peptidylglycine alpha-amidating monooxygenase)
- CTSK (cathepsin K)
- PI16 (peptidase inhibitor 16)
- VAPA (VAMP associated protein A)
- ITGB5 (integrin subunit beta 5)

Set: PMC7200799-41467 2020 15997 MOESM8 ESM.xlsx-MasterRegulators FOXO3-Unnamed 1 FOXO3
Study: PMC7200799
